Organism: Mus musculus
Source: Gene Ontology annotations
Aspect: cellular component
Evidence codes: IEA electronic annotation

Genes annotated directly: part of, IEA (5):
Rnu11, Gm22472, Gm24890, Gm25097, Gm25785

GO term: U11 snRNP
A ribonucleoprotein complex that contains small nuclear RNA U11, a heptameric ring of Sm proteins, as well as several proteins that are unique to the U11 snRNP, most of which remain associated with the U11 snRNA both while the U11 snRNP is free or assembled into a series of spliceosomal complexes.
Identifier: GO:0005692
Synonyms: snRNP U11
Parent terms: is a spliceosomal snRNP complex
